GO term: cell motility
Species: Xenopus laevis
Database: Gene Ontology annotations
Description: Any process involved in the controlled self-propelled movement of a cell that results in translocation of the cell from one place to another.
Identifier: GO:0048870
Synonyms: cell locomotion; movement of a cell
Parent terms: is a cellular process
Child terms with annotated genes: cilium or flagellum-dependent cell motility (22); cell migration (81); sperm motility (10)
Aspect: biological process
Evidence codes: IEA electronic annotation

Genes annotated directly (2):
- drc4.S (dynein regulatory complex subunit 4 S homeolog): acts upstream of or within, IEA
- mmp14.L (matrix metallopeptidase 14 L homeolog): acts upstream of or within, IEA

Further genes annotated to more specific terms (103):
- cep78.L (centrosomal protein 78kDa L homeolog)
- fat3.L (FAT atypical cadherin 3 L homeolog)
- zbtb33.S (zinc finger and BTB domain containing 33 S homeolog)
- ptp4a3.S (protein tyrosine phosphatase type IVA, member 3 S homeolog)
- srf.S (serum response factor S homeolog)
- cxcl12.L (C-X-C motif chemokine ligand 12 L homeolog)
- nr6a1.S (nuclear receptor subfamily 6 group A member 1 S homeolog)
- cul3.L (cullin 3 L homeolog)
- dnah12.L (dynein, axonemal, heavy chain 12 L homeolog)
- pwwp2b.L (PWWP domain containing 2B L homeolog)
- pomgnt2.L (protein O-linked mannose N-acetylglucosaminyltransferase 2 (beta 1,4-) L homeolog)
- reln.L (reelin L homeolog)
- foxd1.L (forkhead box D1 L homeolog)
- dnali1.S (dynein axonemal light intermediate chain 1 S homeolog)
- pwwp2b.S (PWWP domain containing 2B S homeolog)
- dnah1.L (dynein axonemal heavy chain 1 L homeolog)
- snai1.S (snail family zinc finger 1 S homeolog)
- rock1.L (Rho-associated, coiled-coil containing protein kinase 1 L homeolog)
- sdc4.L (syndecan 4 L homeolog)
- rhoa.L (ras homolog family member A L homeolog)
- sox17a.S (SRY-box alpha 17 S homeolog)
- elp3.L (elongator acetyltransferase complex subunit 3 L homeolog)
- lama5.L (laminin subunit alpha 5 L homeolog)
- dnaaf2.L (dynein, axonemal, assembly factor 2 L homeolog)
- tekt2.S (tektin 2 S homeolog)
- rsph9.L (radial spoke head 9 homolog L homeolog)
- tekt1.L (tektin 1 L homeolog)
- pwwp2a.S (PWWP domain containing 2A S homeolog)
- gja1.L (gap junction protein alpha 1 L homeolog)
- kmt2d.L (lysine methyltransferase 2D L homeolog)
- nedd9.L (neural precursor cell expressed, developmentally down-regulated 9 L homeolog)
- nedd9.S (neural precursor cell expressed, developmentally down-regulated 9 S homeolog)
- tshz1.L (teashirt zinc finger homeobox 1 L homeolog)
- rsph6a.L (radial spoke head 6 homolog A L homeolog)
- zic2.L (Zic family member 2 L homeolog)
- cxcr4.S (C-X-C motif chemokine receptor 4 S homeolog)
- fgf13.L (fibroblast growth factor 13 L homeolog)
- sh3rf1.S (SH3 domain containing ring finger 1 S homeolog)
- tekt3.S (tektin 3 S homeolog)
- wnt11.S (Wnt family member 11 S homeolog)
- drc1.L (dynein regulatory complex subunit 1 L homeolog)
- ndnf.L (neuron-derived neurotrophic factor L homeolog)
- tbx21.L (T-box 21 L homeolog)
- ptp4a3.L (protein tyrosine phosphatase type IVA, member 3 L homeolog)
- grip2.L (glutamate receptor interacting protein 2 L homeolog)
- phactr4.L (phosphatase and actin regulator 4 L homeolog)
- lhx1.L (LIM homeobox 1 L homeolog)
- tekt2.L (tektin 2 L homeolog)
- yif1b.L (Yip1 interacting factor homolog B, membrane trafficking protein L homeolog)
- tekt4.S (tektin 4 S homeolog)
- tekt1.S (tektin 1 S homeolog)
- rdd3.L (riddle 3 L homeolog)
- dclk1.S (doublecortin like kinase 1 S homeolog)
- zic2.S (Zic family member 2 S homeolog)
- cul3.S (cullin 3 S homeolog)
- pikfyve.L (phosphoinositide kinase, FYVE finger containing L homeolog)
- cxcr4.L (C-X-C motif chemokine receptor 4 L homeolog)
- wdpcp.L (WD repeat containing planar cell polarity effector L homeolog)
- bcar1.S (BCAR1, Cas family scaffold protein S homeolog)
- gdnf.L (glial cell derived neurotrophic factor L homeolog)
- btf3.S (basic transcription factor 3 S homeolog)
- fat3.S (FAT atypical cadherin 3 S homeolog)
- dazl.L (deleted in azoospermia-like L homeolog)
- snai2.S (snail family transcriptional repressor 2 S homeolog)
- cfap46.L (cilia and flagella associated protein 46 L homeolog)
- srf.L (serum response factor L homeolog)
- jagn1.L (jagunal homolog 1 L homeolog)
- rhoc.L (ras homolog family member C L homeolog)
- loxl2.L (lysyl oxidase like 2 L homeolog)
- hic1.L (hypermethylated in cancer 1 L homeolog)
- cfap44.L (cilia and flagella associated protein 44 L homeolog)
- p2ry4.L (pyrimidinergic receptor P2Y, G-protein coupled, 4 L homeolog)
- phactr4.S (phosphatase and actin regulator 4 S homeolog)
- pdgfrb.S (platelet-derived growth factor receptor, beta polypeptide S homeolog)
- wnt11b.L (wingless-type MMTV integration site family, member 11B L homeolog)
- cirbp.L (cold inducible RNA binding protein L homeolog)
- snai2.L (snail family transcriptional repressor 2 L homeolog)
- flrt3.S (fibronectin leucine rich transmembrane protein 3 S homeolog)
- ephb1.S (EPH receptor B1 S homeolog)
- cfap107.L (cilia and flagella associated protein 107 L homeolog)
- ints13.S (integrator complex subunit 13 S homeolog)
- dchs1.S (dachsous cadherin-related 1 S homeolog)
- rhoa.2.S (ras homolog gene family, member A, gene 2 S homeolog)
- sox17a.L (SRY-box 17 alpha L homeolog)
- pdgfra.L (platelet derived growth factor receptor alpha L homeolog)
- tnfaip1.L (TNF alpha induced protein 1 L homeolog)
- spef1.S (sperm flagellar 1 S homeolog)
- dnaaf11.L (dynein axonemal assembly factor 11 L homeolog)
- dcx.S (doublecortin S homeolog)
- erbb4.L (erb-b2 receptor tyrosine kinase 4 L homeolog)
- cirbp.S (cold inducible RNA binding protein S homeolog)
- bcar1.L (BCAR1, Cas family scaffold protein L homeolog)
- tes.L (testin LIM domain protein L homeolog)
- pdgfra.S (platelet derived growth factor receptor alpha S homeolog)
- cfap68.L (cilia and flagella associated protein 68 L homeolog)
- dcx.L (doublecortin L homeolog)
- pak1.S (p21 protein (Cdc42/Rac)-activated kinase 1 S homeolog)
- itgb1bp1.S (integrin subunit beta 1 binding protein 1 S homeolog)
- septin7.L (septin 7 L homeolog)
- adam13.L (ADAM metallopeptidase domain 13 L homeolog)
- tekt3.L (tektin 3 L homeolog)
- foxb1.S (forkhead box B1 S homeolog)
- adam11.L (ADAM metallopeptidase domain 11 L homeolog)
